protein phosphatase 2B binding
Mus musculus, Gene Ontology annotations

Binding to a protein phosphatase 2B.

Identifier: GO:0030346
Synonyms: calcineurin binding
Parent terms: is a protein phosphatase binding
Aspect: molecular function
Evidence codes: IEA electronic annotation; ISO sequence orthology; ISS sequence or structural similarity

Genes annotated directly (4):
- Atp2b4 (ATPase, Ca++ transporting, plasma membrane 4): enables, IEA; ISO
- Slc9a1 (solute carrier family 9 (sodium/hydrogen exchanger), member 1): enables, IEA; ISO
- Sod1 (superoxide dismutase 1, soluble): enables, ISS; ISO; IEA
- Ppp3cb (protein phosphatase 3, catalytic subunit, beta isoform): enables, ISS; IEA; ISO

Genes annotated directly: enables, ISO (5):
- Cacng8 (calcium channel, voltage-dependent, gamma subunit 8)
- Bad (BCL2-associated agonist of cell death)
- Akap5 (A kinase anchor protein 5)
- Nfatc1 (nuclear factor of activated T cells, cytoplasmic, calcineurin dependent 1)
- Cabin1 (calcineurin binding protein 1)
